Phenotype: Enlarged fetal lungs
Species: Homo sapiens
Database: Human Phenotype Ontology gene annotations
Description: The size (volume) of the lungs of a fetus above the upper limit of normal for the gestational age.
Identifier: HP:6000613
Parent terms: is a Abnormal fetal pulmonary morphology

Genes with this phenotype in their diseases (1):
- FRAS1 (Fraser extracellular matrix complex subunit 1): Fraser syndrome 1 (OMIM:219000, 1/1)
